Organism: Mus musculus
Source: Enrichr library CellMarker 2024
Set type: marker genes of a cell type
Resource: http://bio-bigdata.hrbmu.edu.cn/CellMarker/

Genes (12):
Fzd8, Gli1, Hes1, Hey2, Lfng, Ntf3, Otol1, Otx1, Otx2, Pax2, Sox2, Trpm3

Gene list: Ventral Otocyst Brain Mouse
